Voltage-gated potassium channel Kv1.7 (KCNA7)
Therapeutic Target Database, literature-reported target

Gene: KCNA7
Synonyms: Voltage-gated potassium channel subunit Kv1.7; Potassium voltage-gated channel subfamily A member 7
Class: Voltage-gated ion channel
Function: Mediates the voltage-dependent potassium ion permeability of excitable membranes. Assuming opened or closed conformations in response to the voltage difference across the membrane, the protein forms a potassium-selective channel through which potassium ions may pass in accordance with their electrochemical gradient (By similarity).

Drugs by highest clinical status
Investigative: tedisamil (blocker (channel blocker)); [14C]TEA (blocker (channel blocker))
